Organism: Caenorhabditis elegans
Source: Alliance of Genome Resources disease annotations
Evidence codes: IEA electronic annotation

Associated genes (2):
- ser-2 (G-protein coupled receptors family 1 profile domain-containing protein;Tyramine receptor Ser-2): implicated via orthology, IEA based on HTR1A (Hsa)
- ser-4 (G-protein coupled receptors family 1 profile domain-containing protein): implicated via orthology, IEA based on HTR1A (Hsa)

Further genes annotated to more specific terms (71):
- acn-1 (Inactive angiotensin-converting enzyme-related protein)
- adm-4 (Disintegrin and metalloproteinase domain-containing protein 17 homolog)
- age-1 (Phosphatidylinositol 3-kinase age-1)
- B0205.4 (L-Fucosyltransferase)
- C28G1.6 (RING-type domain-containing protein)
- ctl-1 (Catalase-2)
- ctl-2 (Peroxisomal catalase 1)
- ctl-3 (Catalase)
- cyp-13A1 (Putative cytochrome P450 CYP13A1)
- cyp-13A10 (Putative cytochrome P450 CYP13A10)
- cyp-13A11 (Cytochrome P450)
- cyp-13A12 (Cytochrome P450)
- cyp-13A2 (Putative cytochrome P450 CYP13A2)
- cyp-13A3 (Putative cytochrome P450 CYP13A3)
- cyp-13A4 (Putative cytochrome P450 CYP13A4)
- cyp-13A5 (Putative cytochrome P450 CYP13A5)
- cyp-13A6 (Putative cytochrome P450 CYP13A6)
- cyp-13A7 (Putative cytochrome P450 CYP13A7)
- cyp-13A8 (Putative cytochrome P450 CYP13A8)
- cyp-13B1 (Putative cytochrome P450 cyp-13B1)
- cyp-13B2 (Cytochrome P450)
- cyp-25A3 (Cytochrome P450)
- cyp-25A4 (Cytochrome P450)
- daf-12 (Nuclear hormone receptor HR3;Nuclear hormone receptor family member daf-12)
- dhcr-7 (7-dehydrocholesterol reductase)
- F02D8.4 (Peptidase M14 domain-containing protein)
- F43C11.8 (RING-type domain-containing protein)
- K03B8.6 (uncharacterized protein)
- let-23 (Receptor tyrosine-protein kinase let-23;receptor protein-tyrosine kinase)
- lpin-1 (LNS2/PITP domain-containing protein)
- mec-6 (Mechanosensory abnormality protein 6)
- mthf-1 (putative methylenetetrahydrofolate reductase (NADPH))
- mvk-1 (GHMP kinase C-terminal domain-containing protein)
- nhr-48 (Nuclear hormone receptor family member nhr-48;Nuclear receptor domain-containing protein)
- pbs-1 (Proteasome subunit beta)
- pbs-2 (Proteasome subunit beta)
- pbs-5 (Proteasome subunit pbs-5)
- pbs-7 (Proteasome subunit beta)
- pgp-1 (Multidrug resistance protein pgp-1)
- pgp-12 (P-GlycoProtein related)
- pgp-14 (P-glycoprotein 14)
- pgp-2 (ABC-type xenobiotic transporter)
- pgp-3 (Multidrug resistance protein pgp-3)
- pgp-4 (P-GlycoProtein related)
- pgp-5 (P-GlycoProtein related)
- pgp-6 (P-GlycoProtein related)
- pgp-7 (P-GlycoProtein related)
- pgp-8 (P-GlycoProtein related)
- pgp-9 (P-GlycoProtein related)
- plc-3 (1-phosphatidylinositol 4,5-bisphosphate phosphodiesterase gamma plc-3)
- poml-2 (Arylesterase)
- poml-3 (SMP-30/Gluconolactonase/LRE-like region domain-containing protein)
- poml-4 (Arylesterase)
- ptpn-22 (Protein-tyrosine-phosphatase)
- rcs-1 (RING-type domain-containing protein)
- smf-1 (NRAMP-like transporter smf-1)
- smf-2 (NRAMP-like transporter smf-2)
- smf-3 (NRAMP-like transporter smf-3)
- sod-1 (Superoxide dismutase)
- sod-5 (Superoxide dismutase)
- srp-2 (Serpin domain-containing protein)
- srp-8 (Serpin domain-containing protein)
- sta-1 (Signal transducer and activator of transcription 1)
- T06A4.1 (Peptidase M14 domain-containing protein;Zinc carboxypeptidase A 1)
- W01C8.5 (DM13 domain-containing protein)
- wdfy-3 (WD repeat and FYVE domain-containing protein 3)
- ZK1240.1 (RING-type domain-containing protein)
- ZK1240.2 (RING-type domain-containing protein)
- ZK1240.3 (RING-type domain-containing protein)
- ZK1240.9 (RING-type domain-containing protein)
- zmp-5 (Peptidase metallopeptidase domain-containing protein)

Disease: autoinflammatory disease
A primary immunodeficiency disease that is characterized by the activation of innate immune cells without an infection or injury being present, thus kickstarting the release of cytokines and other immune responses, causing fever and inflammation.
Identifier: DOID:0051000
Parent terms: is a primary immunodeficiency disease; is a Fever; is a Inflammation
Child terms with annotated genes: proteasome-associated autoinflammatory syndrome (4); neonatal nephrocutaneous inflammatory syndrome (1); neonatal inflammatory skin and bowel disease 1 (1); Majeed syndrome (1); familial cold autoinflammatory syndrome (1); Hereditary Autoinflammatory Diseases (68)
